Compounds and their targets, Probes & Drugs
Organism: Homo sapiens

compound 25e [PMID: 25875054]: QRFPR (antagonist; biochemical pActivity 7.34; cellular pActivity 6.96)
PD127854: QRFPR (biochemical pActivity 7.6; cellular pActivity 7.7)
PD079665: QRFPR (cellular pActivity 7.34)
PD005537: QTRT1 (biochemical pActivity 5.43)
PD007245: QTRT1 (biochemical pActivity 5.68)
RO1154507-000: RAB5C (inhibitor; biochemical pActivity 6.65); MAPK14 (biochemical pActivity 6.73)
ML282 Analog: RAB7A (biochemical pActivity 6.28)
ML282 Analog: RAB7A (biochemical pActivity 6.66)
ML282 Analog: RAB7A (biochemical pActivity 6.81)
ML282 Analog: RAB7A (biochemical pActivity 6.85)
ML282 Analog: RAB7A (biochemical pActivity 7.06)
PD195075: RAB8A (covalent); DRRA (covalent); IBPA (covalent)
SKF-89145 hydrobromide: RAB9A (biochemical pActivity 4.74); NPC1 (biochemical pActivity 4.64)
PD232273: RAB9A (biochemical pActivity 5.2)
WAY-612622: RAB9A (biochemical pActivity 5.2); NPC1 (biochemical pActivity 5.25)
PD226859: RAB9A (biochemical pActivity 5.25)
WAY-601448: RAB9A (biochemical pActivity 5.25); NPC1 (biochemical pActivity 5.6); HSF1 (cellular pActivity 6.55)
PD232353: RAB9A (biochemical pActivity 5.25); RORC (biochemical pActivity 4.75); AMPC (biochemical pActivity 4.05)
PD225959: RAB9A (biochemical pActivity 5.25); RORC (biochemical pActivity 5.05)
PD227650: RAB9A (biochemical pActivity 5.35)
PD232732: RAB9A (biochemical pActivity 5.35)
WAY-640426: RAB9A (biochemical pActivity 5.35); MAPT (biochemical pActivity 4.7); FTL (biochemical pActivity 4.45)
WAY-311097: RAB9A (biochemical pActivity 5.35); NPC1 (biochemical pActivity 5.4)
WAY-632557: RAB9A (biochemical pActivity 5.35); NPC1 (biochemical pActivity 5.45)
ML242 Analog: RAB9A (biochemical pActivity 5.4)
WAY-333741: RAB9A (biochemical pActivity 5.4); MAPK1 (biochemical pActivity 4.4); TSHR (biochemical pActivity 4.5)
WAY-354896: RAB9A (biochemical pActivity 5.4); NPC1 (biochemical pActivity 5.25)
PD230848: RAB9A (biochemical pActivity 5.4); NPC1 (biochemical pActivity 5.4)
PD233590: RAB9A (biochemical pActivity 5.4); NPC1 (biochemical pActivity 5.5)
PD232616: RAB9A (biochemical pActivity 5.4); NPC1 (biochemical pActivity 5.55)
WAY-388465: RAB9A (biochemical pActivity 5.4); NPC1 (biochemical pActivity 5.65)
PD061740: RAB9A (biochemical pActivity 5.4); POLB (biochemical pActivity 5.5); SMN1 (biochemical pActivity 4.85)
PD231333: RAB9A (biochemical pActivity 5.4); SMN1 (biochemical pActivity 8.49); AMPC (biochemical pActivity 6.2)
WAY-324107: RAB9A (biochemical pActivity 5.45)
WAY-270374: RAB9A (biochemical pActivity 5.45)
WAY-621057: RAB9A (biochemical pActivity 5.45)
PD218039: RAB9A (biochemical pActivity 5.45); CYP2B1 (biochemical pActivity 4.41); NPC1 (biochemical pActivity 5.25)
N-(4-methylthiazol-2-yl)benzamide: RAB9A (biochemical pActivity 5.45); GRM5 (biochemical pActivity 4.19); NPC1 (biochemical pActivity 5.4)
ML163 Analog: RAB9A (biochemical pActivity 5.45); KDM4E (biochemical pActivity 4.6)
WAY-634335: RAB9A (biochemical pActivity 5.45); NPC1 (biochemical pActivity 5.25)
